# normal growth on brefeldin A

Organism: Schizosaccharomyces pombe
Source: PomBase single-locus phenotype annotations

A phenotype in which vegetative cell population growth is normal (i.e. indistinguishable from wild type) in a medium containing brefeldin A.

Genes whose perturbation gives this phenotype (2):
- mfs1 (MFS family transmembrane transporter Mfs1): mfs1delta (deletion, cell growth assay) PMID:22840777
- mfs3 (spermidine family transporter): mfs3delta (deletion, cell growth assay) PMID:22840777

Identifier: FYPO:0001688
Synonyms: normal cell population growth in presence of brefeldin A; normal cell population growth on BFA; normal cell population growth on brefeldin A; normal vegetative cell population growth on brefeldin A
Parent terms: is a normal vegetative cell population growth
